PMC10245467-mmc3.pdf-265-ERN2 ERN2
Homo sapiens, Enrichr library Rummagene kinases

Study: PMC10245467
Set type: gene sets mined from supplementary tables of open-access papers
Resource: https://rummagene.com/

Genes (45):
ARHGAP21 CCNQ CLUH CPQ CTDSP1 CTNNBL1 CTNS DIPK2A ELP1 EMILIN2 EPB41 ERICH1 GABPB1 GFPT1 GMPPB GPR146 IFNAR1 IL10RA KPNA4 MCM2 MORN5 NAA80 NAGA NCAM1 PDE11A
PPFIBP1 PPRC1 RASSF1 RBM22 RCAN3 SHBG SLC16A13 STUB1 STXBP3 SYCP2L SYS1 SYT2 TIMMDC1 TLK2 TMEM201 TPX2 TSPAN11 UBD USP53 ZBTB41
